# DNA Repair-Deficiency Disorders

Organism: Mus musculus
Source: Rat Genome Database disease ontology annotations
Evidence codes: IMP mutant phenotype; ISO sequence orthology

Disorders resulting from defective DNA REPAIR processes or the associated cellular responses to DNA DAMAGE.

Genes annotated directly (4):
- Wrn (Werner syndrome RecQ like helicase): ISO from CTD PMID:29616805
- Smarcc1 (SWI/SNF related BAF chromatin remodeling complex subunit C1): ISO PMID:31922331
- Pnkp (polynucleotide kinase 3'- phosphatase): ISO from CTD PMID:20118933
- Recql4 (RecQ protein-like 4): IMP PMID:25859855

Further genes annotated to more specific terms (201):
4930550C14Rik, Acvr2a, Acvrl1, Ada, Aimp2, Ak2, Aldh4a1, Anapc1, Ankrd11, Aopep, Apc, Arid1b, Aste1, Atm, Bak1, Bax, Bcl11b, Bik, Blm, Braf, Brca1, Brca2, Brip1, Ca12, Ca2,
Ca9, Card11, Cd247, Cd3d, Cd3e, Cd3g, Cd44, Cdh1, Cdkn1b, Cdkn2a, Cftr, Chd7, Chek2, Ciita, Clcn5, Coro1a, Ctnna1, Ctps1, Ctsa, Cyp2a4, Dclre1b, Dclre1c, Ddb1, Ddb2, Dna2,
Dock8, Dok7, E2f4, Eif2b2, Epcam, Epm2aip1, Epo, Ercc1, Ercc2, Ercc3, Ercc4, Ercc5, Ercc6, Extl3, Faap100, Fanca, Fancb, Fancc, Fancd2, Fancd2os, Fance, Fancf, Fancg, Fanci, Fancl,
Fancm, Fbxo11, Fhit, Flna, Flt3l, Foxn1, Gck, Gstm1, Gstt1, Hdac4, Hif1a, Hira, Ifng, Ikbkb, Il10, Il2, Il2rg, Il6, Il7r, Inpp5d, Jak3, Kcng3, Kcnk12, Kdm2b, Kif7,
Kras, Lck, Lig1, Lig4, Lmna, Lrrfip2, Mad2l2, Malt1, Marcks, Mcee, Mcm4, Mlh1, Mlh3, Mre11a, Msh2, Msh6, Mthfd1, Mutyh, Mx1, Myh7, Myoc, Naa10, Nbn, Nhej1, Nr0b2,
Nsmce2, Nsmce3, Nudc, Orai1, Palb2, Pcna, Pex5, Pgm3, Pibf1, Pik3r5, Pms1, Pms2, Pnp2, Polg, Polh, Ppm1b, Prf1, Prkdc, Psmb10, Ptpn11, Ptprc, Rac2, Rad50, Rad51, Rad51c,
Rag1, Rag2, Rb1, Rfwd3, Rfx5, Rfxank, Rfxap, Rhoh, Rnasel, Rnaset2a, Rps20, Ryr1, Sall4, Sdhb, Six3, Slc22a19, Slx4, Smad2, Smad3, Smad4, Smarca4, Spata2l, Stim1, Stk4, Supt16,
Taf1b, Tap1, Tap2, Tapbp, Tcf4, Terf2, Tfrc, Tgfbr1, Tgfbr2, Thumpd1, Tnf, Tpp1, Trp53, Txndc15, Ube2t, Ung, Usp1, Vdac2, Vrk2, Wrap53, Xpa, Xpc, Xrcc2, Zap70, Zfp276,
Zfp469

Identifier: DOID:9008840
Synonyms: Chromosome Instability Syndrome; Chromosome Instability Syndromes; Deficient DNA Repair; Deficient DNA Repairs; DNA Repair-Deficiencies; DNA Repair Deficiency
Parent terms: is a disease of metabolism
Child terms with annotated genes: xeroderma pigmentosum (14); immunodeficiency 54 (1); ataxia telangiectasia (15); Fanconi anemia (43); Bloom syndrome (4); Rothmund-Thomson syndrome (3); Li-Fraumeni syndrome (6); Lynch syndrome (60); Werner syndrome (4); severe combined immunodeficiency (63); Nijmegen breakage syndrome (5); Lung Damage, Immunodeficiency and Chromosome Breakage Syndrome (1); Nijmegen Breakage Syndrome-Like Disorder (1)
